# phosphatase complex

Organism: Homo sapiens
Source: Harmonizome dataset COMPARTMENTS Curated Protein Localization Evidence Scores
Set type: cellular component
Association: protein-cellular component associations by integrating evidence from manual literature curation
Measurement: association by literature curation

A protein complex which is capable of phosphatase activity. (Gene Ontology, GO_1903293)

Genes (39):
- PPP1CB (protein phosphatase 1 catalytic subunit beta)
- PPP1CA (protein phosphatase 1 catalytic subunit alpha)
- PPP3CA (protein phosphatase 3 catalytic subunit alpha)
- CNEP1R1 (CTD nuclear envelope phosphatase 1 regulatory subunit 1)
- PPP2R5A (protein phosphatase 2 regulatory subunit B'alpha)
- PPP2R5C (protein phosphatase 2 regulatory subunit B'gamma)
- PPP4C (protein phosphatase 4 catalytic subunit)
- PPP2R1A (protein phosphatase 2 scaffold subunit Aalpha)
- PPP1CC (protein phosphatase 1 catalytic subunit gamma)
- PPP2CA (protein phosphatase 2 catalytic subunit alpha)
- PPP2CB (protein phosphatase 2 catalytic subunit beta)
- TOX4 (TOX high mobility group box family member 4)
- CYCS (cytochrome c, somatic)
- PPP2R2A (protein phosphatase 2 regulatory subunit Balpha)
- PPP2R2C (protein phosphatase 2 regulatory subunit Bgamma)
- WDR82 (WD repeat domain 82)
- PPP3R1 (protein phosphatase 3 regulatory subunit B, alpha)
- PPP1R9B (protein phosphatase 1 regulatory subunit 9B)
- PPP4R2 (protein phosphatase 4 regulatory subunit 2)
- PPP2R3A (protein phosphatase 2 regulatory subunit B''alpha)
- PPP1R12A (protein phosphatase 1 regulatory subunit 12A)
- SHOC2 (SHOC2 leucine rich repeat scaffold protein)
- PPP3CB (protein phosphatase 3 catalytic subunit beta)
- CTDNEP1 (CTD nuclear envelope phosphatase 1)
- PTPA (protein phosphatase 2 phosphatase activator)
- PPP2R2D (protein phosphatase 2 regulatory subunit Bdelta)
- PPP4R1 (protein phosphatase 4 regulatory subunit 1)
- PPP2R3B (protein phosphatase 2 regulatory subunit B''beta)
- PPP1R10 (protein phosphatase 1 regulatory subunit 10)
- PPP4R4 (protein phosphatase 4 regulatory subunit 4)
- PPP2R2B (protein phosphatase 2 regulatory subunit Bbeta)
- PPP1R15B (protein phosphatase 1 regulatory subunit 15B)
- PPP2R5E (protein phosphatase 2 regulatory subunit B'epsilon)
- PPP4R3B (protein phosphatase 4 regulatory subunit 3B)
- PPP1R3B (protein phosphatase 1 regulatory subunit 3B)
- ITPR1 (inositol 1,4,5-trisphosphate receptor type 1)
- PPP2R5B (protein phosphatase 2 regulatory subunit B'beta)
- PPP4R3A (protein phosphatase 4 regulatory subunit 3A)
- PPP2R5D (protein phosphatase 2 regulatory subunit B'delta)
